Organism: Saccharomyces cerevisiae
Source: YeastEnrichr library PPI Hubs BioGRID 2018
Set type: interaction partners of the named gene

Genes (75):
AKL1 ATG1 ATG12 ATG14 BCK1 BFR1 BPL1 CAT8 CCC2 CDC10 CMK1 COG3 DBF2 DHH1 DSN1 EFT2 GUS1 HAL5 HDA1 HEK2 HHT1 HHT2 HSL1 HSP104 HSP82
ILS1 IPL1 IRC20 KAP104 KSP1 KSS1 LPX2 MCA1 MES1 MGA2 MKK1 MMS22 MSM1 NAB2 NCS2 NHA1 NNK1 PET127 PHO85 PHO89 PHO91 PKP2 PTK2 PUF3 PXA2
RAD10 RAD53 RTK1 RVB1 SAM50 SBP1 SEC10 SEN15 SKM1 SKY1 SPB4 SPT7 SRS2 SSB2 SWE1 TIF4631 TOM1 TPK1 UBP3 ULP2 YCF1 YCK1 YCK2 YHL009W-B YHR131C

Gene set: ARC1
